GO term: negative regulation of telomeric D-loop disassembly
Species: Macaca mulatta
Database: Gene Ontology annotations
Description: Any process that stops, prevents or reduces the frequency, rate or extent of telomeric D-loop disassembly.
Identifier: GO:1905839
Synonyms: down regulation of telomeric D-loop disassembly; down-regulation of telomeric D-loop disassembly; downregulation of telomeric D-loop disassembly
Parent terms: is a negative regulation of telomeric loop disassembly; is a regulation of telomeric D-loop disassembly
Regulates: negatively regulates telomeric D-loop disassembly
Aspect: biological process
Evidence codes: IBA biological aspect of ancestor; IEA electronic annotation

Genes annotated directly (2):
- TERF2 (telomeric repeat binding factor 2): involved in, IBA; IEA
- TERF1 (telomeric repeat binding factor 1): involved in, IBA; IEA
